Organism: Homo sapiens
Source: Harmonizome dataset GeneRIF Biological Term Annotations
Set type: biological term
Association: gene-biological term associations from literature-supported statements describing functions of genes
Measurement: association by literature curation

Genes (21):
KCNE1 LSM1 CCR5 APOA1 VEGFA BDNF KDR SATB1 S100B GJB2 TH NFYC MSH2 NFYB NFYA IL33 PRIM2 MYC CKS2 DPP4 TP53

Set: deeply
